Organism: Rattus norvegicus
Source: Rat Genome Database disease ontology annotations
Evidence codes: ISO sequence orthology

Genes annotated directly (1):
- Snord118 (small nucleolar RNA, C/D box 118): ISO from CTD; ISO from OMIM

Disease: Labrune Syndrome
Identifier: DOID:9003124
Synonyms: LCC; leukoencephalopathy, brain calcifications and cysts; LEUKOENCEPHALOPATHY WITH CALCIFICATIONS AND CYSTS; SNORD118-RELATED DISORDERS
Parent terms: is a calcinosis; is a Leukoencephalopathies; is a Central Nervous System Cysts
